microRNA set: FAM3B
Species: Homo sapiens
Database: miEAA, miRTarBase mature

microRNAs (1):
- hsa-miR-335-5p
